Organism: Homo sapiens
Source: DGIdb

Targets (4):
- GRIN2B (glutamate ionotropic receptor NMDA type subunit 2B): inhibitor; GuideToPharmacology
- GRIN2D (glutamate ionotropic receptor NMDA type subunit 2D): inhibitor; GuideToPharmacology
- GRIN2C (glutamate ionotropic receptor NMDA type subunit 2C): inhibitor; GuideToPharmacology
- GRIN2A (glutamate ionotropic receptor NMDA type subunit 2A): inhibitor; GuideToPharmacology

Compound: CGP37849
